Organism: Homo sapiens
Source: ChEA3 tissue library, pancreas
Content: genes co-expressed with the factor in samples of this tissue

Co-expressed genes (300):
PRPS1, FBXO45, SHLD2, VBP1, EIF5A2, OTUD6B, TCP1, UBA2, SIRT1, ARMC1, CEP20, RNGTT, YWHAQ, POLR2D, RAD17, OSTM1, HAT1, RPF2, PRKAG2, HUS1, UTP18, ZBTB24, HSPA4, KRR1, IMPA1,
POLR1E, POC5, CUL5, EID2, ATG5, DYNC1LI1, VTA1, IPO11, RRN3, TBCE, LTV1, TCEA1, SMIM13, HLTF, ETF1, CEP85, DDX50, DCLRE1A, RGS20, TFAM, PDCD2, CCT6A, PNO1, CDC40, ARHGAP19,
CEP57L1, C10orf88, WDCP, WDR53, GTF2E1, FAM220A, OAT, FXR1, COPS2, BAG2, TAF1B, MIOS, ORC3, URI1, GTF2H1, MTFR1, CYCS, ZUP1, NEDD1, ZFP69B, ECHDC1, CCT4, IPO7, LARP4, ABRAXAS2,
PHKA1, CCDC121, RWDD4, NRIP3, VMA21, USP1, ZNF845, NXT2, CCT2, AL022067.1, ZC3H15, MAP3K7, EIF3J, HSPA9, PHTF2, DNAJC8, UMAD1, ZNF449, MYBL1, ZNF146, NKRF, ME1, OPA1, ZNF354A, CSNK1A1,
SMNDC1, ANP32E, DCAF13, TRUB1, TSN, ELOVL5, METTL4, PRMT3, NCBP2, TOMM70, RPF1, RNF182, ZNF184, EIF3K, CHORDC1, PPP1R14A, CCZ1, SDHB, GLRX3, AAGAB, NOC3L, LRRC40, FYTTD1, HBS1L, EIF3EP1,
DLL3, PDHX, HSPA8, NAA50, NUP98, AIRIM, MCMBP, UCHL5, SF3A3, GTF3C3, ZNHIT6, FBL, NPM1, UTP15, RUMY4, LYPLA1, STEEP1, TIPRL, ABCE1, PTGES3, SCML2, RHOT1, RUMY2, PAF1, KATNA1,
TRMT6, NOL10, ZNF30, MTM1, NFYB, DCAF17, FBXO27, MBLAC2, H2AZ2, EIF4G2, HS2ST1, MED29, MIX23, MREG, TRMT10C, ZNF878, DBF4, TIMM21, RMI1, CUL4B, ZNF680, ALKBH8, RNF14, FAM199X, NIPA1,
MRPL35, SLC25A32, RFLNB, TBC1D12, RPA1, BARX1, QRSL1, BCCIP, GCFC2, BIRC2, MTERF3, DNAJB6, RBFA, HSPD1, RIOK1, ZMYM1, RPS16, AIFM1, ZNF239, SNX16, PRIM2, ERLIN1, ZNF143, ZNF256, B4GALT6,
SLC26A2, MYNN, INTS7, ZNF879, RLIG1, NUDT11, NOLC1, TNPO1, RRM2, TRIM37, RP11-564D11.3, RP2, CWF19L1, CBX3, HOXC13, POLR1F, DDX21, POT1, TTC1, ACADM, NUDCD1, FIGNL1, ADO, UBE2G1, AMD1,
HMGN4, SPRTN, MAPRE1, METAP2, ASTE1, HNRNPC, CTR9, TAF5, PPIH, TXNRD3, ZFP69, HMX3, HSP90AB1, KIAA1586, ECD, MMADHC, ERCC6L, UBA3, PPP1CC, PSMD14, TSR1, OSBPL11, ANKRD40, PRAME, NUP88,
PSMC4, RPL7, CA8, GLA, THAP12, PRIM1, HHIPL2, MT1L, MTREX, TXNDC9, MTRR, MOSPD1, PPID, FGFR1OP2, CHUK, SPAST, CNBP, TMEM81, DLAT, ADNP2, GTF2A1, CUTC, C1QBP, NT5DC1, DCUN1D1,
CARD18, USP39, C9orf43, MIMS1, CNOT9, ARSK, RP11-27I1.4, RASL11A, ZNF181, APTX, CCT5, DDIAS, MTIF2, RBM27, PMS2, AASDHPPT, LSM14A, DHX32, PRELID3B, PIR, WSB2, CDV3, VDAC1, MRPS10, SNX3

Transcription factor: ZNF569 (zinc finger protein 569)
